# DMRT2 (doublesex and mab-3 related transcription factor 2)

Organism: Homo sapiens
Source: ChEA3 tissue library, prostate
Content: genes co-expressed with the factor in samples of this tissue

Co-expressed genes (300):
ATP6V1G3, SBK2, FOXI1, PLSCR5, ASCL4, ATP6V0A4, GPRC6A, RP5-831C21.1, FMO1, FRMD7, RP11-420K14.2, RP11-451F20.1, BRINP2, KRTAP5-8, RP11-420O16.2, ATP6V1B1, GRB14, ATP6V1C2, PCDH8P1, PYY, CYP3A7, OVOL3, KERA, RP11-321E2.10, MAG,
FBN3, LEUTX, STK32A, RP11-432M8.17, ATP6V0D2, RP11-432M8.11, PAK5, ZNF521, FGF16, CCKBR, PRAMEF4, TNMD, IGKV3D-7, HSFY4P, RP11-321E2.13, ASCL3, OLIG3, KIT, DMRT3, BARX2, SOSTDC1, RP11-63E5.1, HOXC11, RBP1, WNT6,
RP11-109N23.6, POU4F1, AL590762.7, CDKAL1, OXGR1, RP11-420K14.3, ADAMTS18, MYCN, KHDC1P1, STK31, RP11-561N12.5, ADAMTS19, RP11-432M8.8, TRIM43CP, STAC2, PRAMEF6, GLDC, TAC3, PRAMEF5, LYPD1, AMBN, CALHM3, KHDC1L, TRIM43, RPS26P4,
TRIM43B, PRR22, CABLES1, CTD-2545M3.6, PTDSS2, ALDH1A1, PLEKHJ1, PRAMEF2, NPY1R, OR7E5P, CLDN6, RFPL4B, RP11-358N4.6, RP4-738P11.4, DGKI, MBD3L3, TMEM100, MTFP1, AC018641.7, IGKV2OR2-10, SLC5A6, CENPW, CEMP1, NAT14, BAX,
EFHD1, RP1-228P16.1, GJB7, RCOR2, CCKAR, CCNO, DSG4, SMTNL2, HRH3, ATF5, SLC6A12, NT5DC2, PTCHD3P2, PROM1, KRT8P34, HPDL, PRAMEF28P, TOMM40, PLCB2, TNNC2, OR5G3, ARSH, AC006539.2, MRPS34, MAD2L2,
MRPL40P1, ST3GAL6, RP11-554D14.4, CLDN22, CLN6, PDE1C, PRAMEF9, SNRPA, TRIM51, H2BW2, TRIM49, GNB3, HSD11B2, MRPS9, HOXC10, RP11-336N8.4, KLK12, INSRR, TMEM185A, LSM7, GABRB2, BNIP3P17, AC004556.1, CLCN2, COX5A,
TLDC2, MRPL12, DDX39A, RP11-432M8.13, NPM3, TRIM49C, TGIF2, SLC30A3, FABP3P2, NOP16, GPRC5B, KDM1A, TMPRSS13, POLR2F, TAF11, GSTA3, PUS1, IGHVII-60-1, BNIP3P9, NDUFS3, ATP5MC1, MRM3, HAUS1, LHX9, PAFAH1B3,
YDJC, EPOP, MRPL27, RP11-746P2.3, FANCL, MRPS2, ZBED10P, RP3-425P12.4, PRAMEF33, THEM6, ATP5F1AP8, SNRPF, TRMU, TRIM53AP, TIMM44, NDUFB8, SOX2, MRPS26, MRPS12, SYNPR, TMSB4XP8, SAE1, CENPV, LGR5, RP11-848P1.7,
MRPS24, RP11-639F1.2, MEX3A, BAALC, ADAT3, ATP5MC3, SEPHS1, FLAD1, UBE2I, TFCP2L1, ARHGEF19, HNRNPCL3, SARS2, PRSS30P, MPST, PIERCE1, ADM5, TXNL4A, RP11-673C5.1, NDUFA8, ZNF300, TRAP1, COL9A3, PMPCA, NME1,
SLIRP, C7orf33, ELAVL1, RP11-178C3.8, FXN, EXOSC5, DUX4L7, LOC102724560, DDX28, MRPL2, TIMM13, MRPL28, MRPL14, FBXW9, ABT1, CTD-2510F5.6, RPL19, RP11-690G19.4, ALYREF, PFDN2, MEST, SNRPE, MRPL15, CIMIP1, LIN28B,
COMTD1, HSPBP1, UQCRFS1, TOMM6, TRIAP1, MRPS17, ARHGAP18, CALHM1, ZMYND19, MCIDAS, BLMH, KLK13, FASTKD4, TOMM22, MRM1, ATP5F1D, MRPL21, TEDC2, MRPL4, ZCCHC3, PIF1, MCRIP2, PRMT1, PIMREG, RCC2,
SGTA, FRAT2, SNRPA1, PDCD5, CTU2, NPY5R, IGKV1-37, RPS19BP1, TMEM147, MCAT, POLR2H, IMP3, MIF, EIF3K, NHP2, SAMM50, DNAJC5G, PDSS1, GTF3C5, DNPH1, PDXP, KCNJ4, RP13-228J13.5, GLRA2, PES1
